Organism: Homo sapiens
Source: Enrichr library BioPlex 2017
Set type: proteins that physically interact with the named protein or belong to its complex
Resource: http://bioplex.hms.harvard.edu/

Genes (31):
- RAB11FIP1 (RAB11 family interacting protein 1)
- SPATA13 (spermatogenesis associated 13)
- FAM163A (family with sequence similarity 163 member A)
- ZNF397 (zinc finger protein 397)
- FAM53C (family with sequence similarity 53 member C)
- SFN (stratifin)
- ANKRD55 (ankyrin repeat domain 55)
- NKD2 (NKD inhibitor of Wnt signaling pathway 2)
- SNX24 (sorting nexin 24)
- EPB41L2 (erythrocyte membrane protein band 4.1 like 2)
- DMTN (dematin actin binding protein)
- SAMD4B (sterile alpha motif domain containing 4B)
- PLEKHG5 (pleckstrin homology and RhoGEF domain containing G5)
- PRICKLE3 (prickle planar cell polarity protein 3)
- CDCA7 (cell division cycle associated 7)
- SSH1 (slingshot protein phosphatase 1)
- RIN1 (Ras and Rab interactor 1)
- RALGPS2 (Ral GEF with PH domain and SH3 binding motif 2)
- TFEB (transcription factor EB)
- RASSF2 (Ras association domain family member 2)
- KIAA0930 (KIAA0930)
- ENTREP1 (endosomal transmembrane epsin interactor 1)
- PAK6 (p21 (RAC1) activated kinase 6)
- CIMIP4 (ciliary microtubule inner protein 4)
- CRTC2 (CREB regulated transcription coactivator 2)
- BRAF (B-Raf proto-oncogene, serine/threonine kinase)
- REEP1 (receptor accessory protein 1)
- SAMD4A (sterile alpha motif domain containing 4A)
- TESPA1 (thymocyte expressed, positive selection associated 1)
- SMTNL2 (smoothelin like 2)
- CGN (cingulin)

Set: YWHAG
